# RP11-343H5.4

Organism: Homo sapiens
Source: miEAA, NPInter precursor

microRNAs (2):
hsa-mir-107, hsa-mir-6838
